PPP1R14B-AS1
Homo sapiens, Enrichr library lncHUB lncRNA Co-Expression

Set type: genes whose expression correlates most with the named gene across public RNA-seq samples
Resource: https://amp.pharm.mssm.edu/lnchub/

Genes (100):
ADGRF4, AP2S1, ARPC5L, ATAD3A, BAK1, BOLA2, BOLA2-SMG1P6, BOLA2B, BRMS1, C19orf33, CAPNS2, CCDC137, CENPP, CERS3, CLMB, CLTB, COMTD1, CRYBG2, CSTB, DUS2, DYNLL1, EIF5A, EIF5AL1, EIF6, FABP5,
FAM25A, FAM25C, FAM25G, FOSL1, GIPC1, GJB3, GJB5, GLRX3, GNA15, GSDMC, HMOX2, HRAS, IPPK, IVL, JPT1, KCNK7, KLC3, KRT14, KRT16, KRT6B, LAD1, LGALS7, LGALS7B, LY6K, LYPD3,
MEAK7, MICALL1, MRTO4, NIPAL4, NOP10, NUDT22, OVOL1, PEDS1, PERP, PKP3, PLCB3, PLEKHN1, PPP1R13L, PPP1R14B, PSMG3, PTK6, PUSL1, RCE1, REEP4, RHOD, RIN1, RNF126, RNF223, RPS6KA4, RPS6KB2,
S100A11, S100A16, S100A2, SAC3D1, SACK1C, SACK1G, SERPINB5, SFN, SH3BGRL3, SH3GL1, SIRT7, SPRR1B, SULT2B1, TMEM102, TMEM40, TRIM29, TSPO, TUBA4A, TXNDC17, UCHL3, ULBP2, UQCC4, ZDHHC12, ZMYND19, ZNF593
